PMC4583851 F5
Homo sapiens, Enrichr library PFOCR Pathways 2023

Study: PMC4583851
Set type: genes read from a pathway figure of a published paper
Resource: https://pfocr.wikipathways.org/

Genes (19):
BLNK TAB2 TRADD LBP LTA ECSIT SYK TRAF2 FAS TRAF3 LTB MAX TLR4 NLK XIAP LAT BCR TRAF6 DAXX
